# protein localization to condensed nuclear chromosome

Organism: Bos taurus
Source: Gene Ontology annotations
Aspect: biological process
Evidence codes: IEA electronic annotation

A process in which a protein is transported to, or maintained in, a location within a condensed nuclear chromosome.

Genes annotated directly (1):
- G2E3 (G2/M-phase specific E3 ubiquitin protein ligase): involved in, IEA

Identifier: GO:1903084
Synonyms: protein localisation in condensed nuclear chromosome; protein localisation to condensed nuclear chromosome; protein localization in condensed nuclear chromosome
Parent terms: is a protein localization to nucleus; is a protein localization to condensed chromosome
